# Ctxn3

Organism: Mus musculus
Source: miEAA, miRTarBase mature

microRNAs (3):
mmu-miR-344d-3p mmu-miR-344e-3p mmu-miR-410-3p
